# negative regulation of hepatic stellate cell migration

Organism: Mus musculus
Source: Gene Ontology annotations
Aspect: biological process
Evidence codes: IEA electronic annotation; ISO sequence orthology

Any process that stops, prevents or reduces the frequency, rate or extent of hepatic stellate cell migration.

Genes annotated directly (1):
- Adipor2 (adiponectin receptor 2): involved in, ISO; IEA

Identifier: GO:0061871
Parent terms: is a negative regulation of fibroblast migration; is a regulation of hepatic stellate cell migration
Regulates: negatively regulates hepatic stellate cell migration
